Organism: Homo sapiens
Source: Orphanet rare diseases and associated genes

Associated genes (1):
- FIBP (FGF1 intracellular binding protein): disease-causing germline mutation(s) (loss of function), PMID:27183861

Disease: Tall stature-intellectual disability-renal anomalies syndrome
A rare overgrowth syndrome associated with multiple congenital anomalies characterized by tall stature, large hands and feet with large thumbs and halluces, spatulate digits, developmental delay and facial dysmorphism.
Identifier: ORPHA:500095
Parent terms: is a Multiple congenital anomalies/dysmorphic syndrome-intellectual disability; is a Syndromic renal or urinary tract malformation; is a Genetic multiple congenital anomalies/dysmorphic syndrome-intellectual disability
